Set: GCD7
Species: Saccharomyces cerevisiae
Database: Enrichr library PPI Hub Proteins
Set type: proteins that physically interact with the named protein or belong to its complex
Resource: http://amp.pharm.mssm.edu/X2K

Genes (134):
ACT1 ADA2 ALA1 ALR1 APE1 ARG81 ARO1 ARO8 ATG17 ATG34 BNA7 BTS1 CAR2 CAT2 CCT3 CDC19 CDC8 CDD1 COG2 COG4 CPA2 CSM1 CTA1 CTT1 CUE5
CYS4 DAL80 DAL82 DET1 DIG1 DIG2 DNM1 DUT1 ECM31 FAA4 FAR3 FAR7 FBP1 FCY1 FET3 FKH1 FOL2 GCD1 GCD11 GCD2 GCD6 GCN3 GLN1 GSY2 GTS1
HOF1 HSC82 HUA2 IFA38 ILV1 IPP1 IST1 JLP1 KAP123 LOS1 LOT6 LSM3 MBB1 MBF1 MCK1 MCM2 MDV1 MET10 MET18 MET3 MGE1 MUK1 MVP1 NMD5 OYE2
PAN3 PBP2 PET18 PEX14 PRO3 PSA1 PST2 RAS1 RDR1 RIB4 RKI1 RNQ1 RNR1 RPA2 RPN1 RPT1 RPT2 RPT4 RSP5 RTG2 SAE2 SCW4 SEC18 SER33 SFH1
SHP1 SNF4 SNO1 SNZ2 SPC29 SSN8 SUI2 SUI3 SYF1 TGL5 THG1 THI4 TUB1 TUB2 TUB3 TYR1 UBA4 UBC8 UBP5 URA2 URA5 URC2 URE2 URK1 VAC14
VAC8 VAS1 VMA2 VMA8 VPS52 YAP3 YEF3 YIP3 YKE2
